Organism: Saccharomyces cerevisiae S288C
Source: Alliance of Genome Resources disease annotations
Evidence codes: IEA electronic annotation

Associated genes (1):
- SLM5 (asparagine--tRNA ligase SLM5): implicated via orthology, IEA based on NARS2 (Hsa)

Disease: autosomal recessive nonsyndromic deafness 94
An autosomal recessive nonsyndromic deafness characterized by prelingual profound sensorineural hearing loss that has material basis in homozygous or compound heterozygous mutation in the NARS2 gene on chromosome 11q14.1.
Identifier: DOID:0111641
Synonyms: autosomal recessive deafness 94; DFNB94; HEARING LOSS, AUTOSOMAL RECESSIVE 94
Parent terms: is a autosomal recessive nonsyndromic deafness
